Organism: Homo sapiens
Source: Harmonizome dataset Pathway Commons Protein-Protein Interactions
Set type: interacting protein
Association: protein-protein associations from low-throughput or high-throughput protein-protein interaction data
Measurement: association by data aggregation

Genes (1987):
A1CF, AAK1, AAMP, AARS1, AASS, ABCB7, ABCD3, ABCE1, ABCF1, ABT1, ACACA, ACADM, ACAT1, ACLY, ACO2, ACOT8, ACOT9, ACOX1, ACP1, ACSM3, ACTA2, ACTB, ACTBL2, ACTC1, ACTG2,
ACTL6A, ACTN1, ACTN4, ACTR2, ACTR3, ADAMTSL4, ADAR, ADCY5, ADD1, ADD3, AFDN, AFG3L2, AGER, AGK, AGL, AGO1, AGO2, AGO3, AGO4, AHCY, AHDC1, AHNAK, AHSA1, AIFM1, AIMP1,
AIMP2, AK2, AKAP8, AKAP8L, AKR7A2, ALB, ALDH18A1, ALDH1B1, ALDH2, ALDH3A2, ALDH7A1, ALDH9A1, ALDOA, ALDOC, ALKBH5, ALYREF, AMPD1, ANAPC1, ANK2, ANKFY1, ANKHD1, ANKRD17, ANKRD30B, ANP32A, ANP32B,
ANXA1, ANXA2, ANXA4, ANXA7, AP2A1, AP2A2, AP2B1, AP2M1, AP2S1, AP3B2, AP3D1, APC2, APEX1, API5, APLF, APOBEC3B, APOE, APRT, ARAP1, ARCN1, ARF1, ARF4, ARF5, ARFGEF2, ARG1,
ARHGAP12, ARHGAP17, ARHGAP20, ARHGAP21, ARHGDIA, ARHGEF11, ARHGEF12, ARHGEF2, ARHGEF6, ARL1, ARL2, ARPC3, ARPC5L, ARR3, ARRB1, ARRB2, ASAH1, ASAP1, ASAP2, ASCC3, ASF1A, ASPH, ASS1, ATAD3A, ATAD3B,
ATG16L1, ATG3, ATG4A, ATG4B, ATG7, ATIC, ATP1A1, ATP1A2, ATP2A2, ATP5F1A, ATP5F1B, ATP5F1C, ATP5ME, ATP5MF, ATP5MG, ATP5PO, ATP6V1G2, ATXN2L, AUH, AURKA, AURKB, AZGP1, AZI2, BAG3, BAG4,
BANF1, BASP1, BCAP31, BCAS2, BCKDHA, BCL2L2-PABPN1, BCLAF1, BCR, BEND5, BIRC2, BLVRB, BMI1, BMP2K, BOLA2, BPIFC, BPTF, BRIX1, BRWD1, BSN, BTRC, BUB3, BUD23, BYSL, C18orf32, C19orf53,
C1QBP, C8orf33, CACYBP, CAD, CALCOCO2, CALD1, CALM1, CALML5, CALR, CAMK1D, CAMK2D, CAMK2G, CAMKK2, CAMSAP3, CAND1, CANX, CAPN1, CAPNS1, CAPRIN1, CAPZA1, CAPZA2, CAPZB, CARM1, CAT, CAVIN1,
CBL, CBLB, CBR3, CBS, CBX3, CBX6, CBX8, CC2D1A, CCAR1, CCDC124, CCDC59, CCDC86, CCDC88C, CCN1, CCT2, CCT3, CCT4, CCT5, CCT6A, CCT7, CCT8, CD2AP, CDC5L, CDIPT, CDK1,
CDK13, CDK3, CDK4, CDK7, CDK9, CDKN1A, CDSN, CELF1, CENPF, CENPV, CEP135, CEP250, CEP350, CEPT1, CFL1, CGGBP1, CHAF1A, CHAMP1, CHCHD1, CHCHD2, CHCHD2P9, CHCHD3, CHD4, CHLSN, CHMP2A,
CHMP4B, CHTF18, CHTOP, CHUK, CIRBP, CIZ1, CKAP4, CKAP5, CKB, CLIC1, CLINT1, CLNS1A, CLPB, CLPX, CLTA, CLTB, CLTC, CLTCL1, CMAS, CMYA5, CNBP, CNN3, CNOT1, CNOT10, CNOT11,
CNOT12, CNOT2, CNOT3, CNOT6L, CNOT7, CNOT8, CNOT9, CNP, COA6, COASY, COBLL1, COPA, COPB1, COPB2, COPE, COPG1, COPG2, COPRS, COPS5, CORO1C, COXFA4, CPAP, CPNE1, CPSF1, CPSF2,
CPSF6, CPSF7, CRKL, CRYZ, CSDE1, CSE1L, CSK, CSN2, CSNK1A1, CSNK1A1L, CSNK2A1, CSNK2A2, CSNK2B, CSRP1, CSTA, CSTB, CSTF1, CSTF2, CSTF3, CTNNA1, CTNNB1, CTNND1, CTPS1, CTSA, CTSD,
CTSH, CTTN, CUL1, CUL2, CUL3, CUL4A, CUL4B, CUL5, CUL9, CWF19L1, CYCS, CYP2C8, CYP4Z2P, DACT1, DAP3, DARS1, DAZAP1, DBN1, DBR1, DBT, DCAF12L2, DCAF7, DCD, DCXR, DDB1,
DDB2, DDOST, DDR1, DDX1, DDX17, DDX18, DDX20, DDX21, DDX24, DDX27, DDX28, DDX39A, DDX39B, DDX3X, DDX3Y, DDX41, DDX42, DDX46, DDX47, DDX5, DDX50, DDX52, DDX54, DDX55, DDX6,
DECR1, DECR2, DENND3, DGAT2L7P, DGKE, DGKZ, DHRS2, DHX15, DHX16, DHX30, DHX36, DHX37, DHX38, DHX57, DHX8, DHX9, DIAPH1, DICER1, DIMT1, DIS3, DIS3L2, DKC1, DLAT, DLD, DLST,
DLX4, DNAAF4, DNAH1, DNAJA1, DNAJA2, DNAJA3, DNAJB1, DNAJB11, DNAJB6, DNAJC10, DNAJC13, DNAJC7, DNAJC9, DNM1, DNM2, DNM3, DNMT1, DOCK4, DOCK5, DOCK7, DOK1, DOK7, DPF2, DPM1, DPY30,
DRG1, DSC1, DSC2, DSG1, DSG4, DSP, DTYMK, DUS3L, DUT, DYNC1H1, DYNC1I2, DYNC1LI1, DYNC1LI2, DYNC2H1, DYNLL1, EBNA1BP2, ECH1, ECPAS, EDC4, EEF1A1, EEF1A1P5, EEF1A2, EEF1B2, EEF1D, EEF1E1,
EEF1G, EEF2, EFTUD2, EGFR, EHHADH, EIF2AK2, EIF2AK4, EIF2S1, EIF2S2, EIF2S3, EIF3A, EIF3B, EIF3C, EIF3D, EIF3E, EIF3F, EIF3G, EIF3H, EIF3I, EIF3K, EIF3L, EIF4A1, EIF4A3, EIF4B, EIF4E,
EIF4ENIF1, EIF4G1, EIF4G2, EIF4G3, EIF4H, EIF5A, EIF5A2, EIF5AL1, EIF5B, EIF6, ELAVL1, ELMO2, ELP1, ELP4, EMD, EMG1, EML4, ENO1, ENO2, ENY2, EP300, EP400, EPB41L2, EPB41L3, EPB41L5,
EPDR1, EPN1, EPPK1, EPRS1, EPS15, EPS15L1, ERCC3, ERCC6L2, ERH, ERI1, ERLIN1, ERRFI1, ESCO2, ESD, ESF1, ESRP2, ESYT1, ETF1, ETFA, EWSR1, EXOSC1, EXOSC10, EXOSC2, EXOSC3, EXOSC4,
EXOSC5, EXOSC6, EXOSC7, EXOSC9, EZR, F7, F8, FAM120A, FAM91A1, FANCD2, FARP1, FARSB, FASN, FASTKD2, FAU, FBL, FBXL13, FBXO22, FBXO6, FBXW7, FBXW8, FEN1, FER, FERMT3, FGD6,
FHOD1, FKBP4, FLCN, FLG, FLG2, FLII, FLNA, FLNB, FLNC, FLOT1, FMR1, FN1, FNIP1, FOXK1, FOXK2, FRS2, FSCN1, FTO, FTSJ1, FTSJ3, FUBP1, FUBP3, FUS, FXR1, FXR2,
FYCO1, G3BP1, G3BP2, GAB1, GAB2, GABARAP, GABARAPL1, GABARAPL2, GAK, GALK1, GANAB, GAPDH, GAR1, GAREM1, GAREM2, GARS1, GART, GCDH, GCN1, GEMIN2, GEMIN4, GEMIN5, GFAP, GGH, GIT1,
GLA, GLO1, GLRX3, GM2A, GMDS, GMPPA, GMPS, GNAI3, GNB1L, GNL3, GOLGA7, GOLGB1, GP1BB, GPC4, GPC6, GPI, GPKOW, GPRC5A, GRB2, GRB7, GRPEL1, GRSF1, GRWD1, GSK3A, GSK3B,
GSN, GSTK1, GSTP1, GTF2B, GTF2E1, GTF2E2, GTF2I, GTF3C1, GTF3C2, GTF3C3, GTF3C4, GTPBP1, GTPBP10, GTPBP4, GUCY2F, GUF1, GYG1, GYS1, H1-0, H1-1, H1-10, H1-2, H1-4, H1-5, H1-6,
H2AC12, H2AC13, H2AC14, H2AC19, H2AC20, H2AC21, H2AC25, H2AC4, H2AC6, H2AC7, H2AJ, H2AX, H2AZ2, H2BC1, H2BC11, H2BC12, H2BC12L, H2BC13, H2BC14, H2BC15, H2BC17, H2BC18, H2BC21, H2BC26, H2BC3,
H2BC5, H2BC7, H2BC9, H3-3A, H3-4, H3C15, H3C2, H4C6, HACD3, HACL2, HADHA, HADHB, HARS1, HARS2, HASPIN, HAT1, HAUS2, HBA2, HBE1, HBG1, HBG2, HBZ, HDAC1, HDAC2, HDAC5,
HDAC6, HDLBP, HEATR1, HELLS, HERC2, HERC5, HEXIM1, HEXIM2, HGS, HIGD1A, HIP1, HIP1R, HK2, HKDC1, HLA-B, HLF, HMGA1, HMGB1, HMGB2, HMGB3, HMGN5, HNF4A, HNRNPA0, HNRNPA1, HNRNPA2B1,
HNRNPA3, HNRNPAB, HNRNPC, HNRNPCL1, HNRNPD, HNRNPDL, HNRNPF, HNRNPH1, HNRNPH2, HNRNPH3, HNRNPK, HNRNPL, HNRNPLL, HNRNPM, HNRNPR, HNRNPU, HNRNPUL1, HNRNPUL2, HP1BP3, HPRT1, HRNR, HS2ST1, HSCB, HSD17B10, HSD17B4,
HSD17B8, HSDL2, HSP90AA1, HSP90AA2P, HSP90AB1, HSP90AB2P, HSP90B1, HSPA1B, HSPA1L, HSPA4, HSPA4L, HSPA5, HSPA6, HSPA7, HSPA8, HSPA9, HSPB1, HSPD1, HSPE1, HSPH1, HTATSF1, HUNK, HUWE1, HYOU1, IARS1,
IDH3A, IDH3B, IDH3G, IDS, IFIT1, IGF2BP2, IGF2BP3, IGF2R, IGHG1, IGHG2, IGHM, IGKV1-5, IK, IKBKE, ILF2, ILF3, ILK, IMMT, IMP3, IMPDH2, INPPL1, INTS3, IPO13, IPO4, IPO5,
IPO7, IPO8, IPO9, IQCB1, IQCH, IQGAP1, IQGAP2, IQGAP3, IQSEC1, IRAK1, IRGQ, IRS1, IRS2, IRS4, IST1, ISY1, ITGA4, ITGA5, ITSN2, IVNS1ABP, JAK1, JUP, KARS1, KBTBD6, KCNAB1,
KCNH2, KEAP1, KHDRBS1, KHDRBS2, KHSRP, KIDINS220, KIF20B, KIF2C, KIFC1, KIRREL1, KLF16, KLHL12, KNL1, KPNA2, KPNA4, KPNB1, KRI1, KRR1, KRT1, KRT10, KRT13, KRT14, KRT15, KRT16, KRT17,
KRT18, KRT19, KRT2, KRT24, KRT27, KRT3, KRT31, KRT33B, KRT35, KRT4, KRT5, KRT6A, KRT6B, KRT6C, KRT7, KRT71, KRT75, KRT76, KRT77, KRT78, KRT8, KRT80, KRT82, KRT85, KRT9,
KTN1, KYAT3, LAD1, LAMB2, LANCL1, LARP1, LARP4, LARP4B, LARP7, LARS1, LAS1L, LBR, LDHA, LDHB, LENG8, LEO1, LETM2, LGALS1, LGALS3BP, LGALS7B, LGMN, LIG3, LIMA1, LIN28A, LIN28B,
LIN7A, LLGL1, LMNA, LMNB1, LONP1, LRP11, LRPPRC, LRRC15, LRRC47, LRRC59, LSM1, LSM14A, LSM14B, LSM2, LSM3, LSM4, LSM6, LSM7, LTV1, LUC7L, LUC7L2, LUC7L3, LYAR, LYPLA1, LYPLA2,
LYZ, MACF1, MACROD1, MACROH2A1, MAP1A, MAP1B, MAP1LC3A, MAP1LC3B, MAP1S, MAP3K1, MAP3K11, MAP3K14, MAP3K7, MAP4, MAP4K3, MAP4K4, MAP4K5, MAP7D1, MAPK1, MAPK14, MAPK8, MAPKAP1, MAPRE1, MARCKS, MARCKSL1,
MARK2, MARK3, MARK4, MARS1, MAT2A, MATR3, MAX, MAZ, MBL2, MBNL1, MCCC1, MCCC2, MCF2L, MCM2, MCM3, MCM4, MCM5, MCM7, MDH2, MDN1, ME2, MELK, MEMO1, MEPCE, METTL1,
METTL16, METTL17, MEX3C, MFAP2, MGME1, MGMT, MICU1, MIF, MLEC, MMP2, MMS19, MOB1A, MOGS, MORF4L2, MOV10, MPG, MPHOSPH10, MPP2, MRE11, MRM1, MRPL1, MRPL11, MRPL12, MRPL13, MRPL15,
MRPL16, MRPL18, MRPL19, MRPL2, MRPL20, MRPL22, MRPL23, MRPL24, MRPL27, MRPL3, MRPL37, MRPL38, MRPL40, MRPL43, MRPL44, MRPL47, MRPL48, MRPL49, MRPL53, MRPL9, MRPS11, MRPS12, MRPS14, MRPS15, MRPS16,
MRPS18B, MRPS2, MRPS22, MRPS23, MRPS26, MRPS27, MRPS28, MRPS31, MRPS34, MRPS35, MRPS5, MRPS7, MRPS9, MRTO4, MSH2, MSH3, MSH6, MSI2, MTAP, MTDH, MTHFD1, MTHFD1L, MTPN, MTREX, MVP,
MYBBP1A, MYC, MYCBP, MYCBP2, MYH10, MYH14, MYH9, MYL6, MYO18A, MYO1B, MYO1C, MYO5C, MYO9A, MYO9B, MYOCD, NAA10, NAA15, NAA38, NACA, NAP1L1, NAP1L4, NAPA, NARS1, NARS2, NAT10,
NBN, NBPF8, NBR1, NCBP1, NCKAP1, NCOA5, NCOA7, NCOR2, NDUFA2, NDUFA5, NDUFA8, NDUFS1, NDUFS2, NDUFS3, NEDD4, NEDD8, NEFH, NEK1, NEK9, NELFA, NELFB, NELFCD, NELFE, NFATC2IP, NFIL3,
NFKB1, NIF3L1, NIP7, NIPSNAP1, NIPSNAP2, NISCH, NKRF, NKTR, NME1, NME2, NME4, NMT1, NOA1, NOB1, NOC3L, NOC4L, NOLC1, NOM1, NONO, NOP10, NOP2, NOP56, NOP58, NOP9, NPLOC4,
NPM1, NQO1, NQO2, NSMAF, NSUN2, NSUN4, NTPCR, NUAK1, NUCLEOLIN, NUDC, NUDT1, NUDT16L1, NUDT21, NUMA1, NUP133, NUP153, NUP155, NUP188, NUP210, NUP214, NUP88, NUP93, NUSAP1, NXF1, OAT,
ODR4, OGA, P4HA1, P4HB, PABPC1, PABPC3, PABPC4, PABPN1, PACS1, PAFAH1B3, PAICS, PAIP2, PAK1IP1, PAK5, PAN2, PARP1, PARP2, PATL1, PATZ1, PBXIP1, PCBD1, PCBP1, PCBP2, PCBP3, PCCA,
PCCB, PCGF1, PCGF2, PCGF3, PCGF5, PCGF6, PCID2, PCM1, PCMT1, PCNA, PDCD10, PDCD11, PDCD6, PDCD6IP, PDE4D, PDF, PDHA1, PDHB, PDIA3, PDIA4, PDIA6, PDPK1, PDXK, PEBP1, PECR,
PEF1, PEG10, PEG3, PELO, PELP1, PES1, PFDN2, PFKFB3, PFKL, PFKP, PFN1, PFN2, PGAM1, PGAM2, PGAM4, PGAM5, PGD, PGK1, PHB1, PHB2, PHC2, PHF5A, PHGDH, PHKA2, PI4KA,
PICALM, PIGK, PIK3AP1, PIK3C2A, PIK3C2B, PIK3CA, PIK3CB, PIK3R1, PIK3R2, PIK3R3, PIM1, PIN1, PIP, PIP4K2A, PKHD1L1, PKM, PKN1, PKN2, PKP1, PLCG1, PLEC, PLK1, PLOD1, PLOD3, PLRG1,
PLS3, PMVK, PNKP, PNN, PNP, POF1B, POFUT2, POLB, POLD1, POLDIP3, POLE, POLG, POLG2, POLR1A, POLR1B, POLR1C, POLR1F, POLR2A, POLR2B, POLR2C, POLR2E, POLR2H, POLR3A, POLR3B, POLR3C,
POLR3D, POLR3E, POLR3F, POLRMT, POP1, POP4, POP5, POTEE, POTEF, POTEKP, PPA1, PPAN, PPIA, PPID, PPIH, PPIL1, PPL, PPM1A, PPM1B, PPP1CA, PPP1CB, PPP1CC, PPP1R10, PPP1R12A, PPP1R3A,
PPP2CA, PPP2R1A, PPP2R2B, PPP3CB, PPP5C, PPP6C, PPT1, PRDX1, PRDX2, PRDX3, PRDX4, PRDX6, PRH2, PRKAA1, PRKAA2, PRKAB1, PRKAB2, PRKACA, PRKAG1, PRKAG2, PRKAR2A, PRKCA, PRKCD, PRKCI, PRKCSH,
PRKCZ, PRKDC, PRKN, PRKRA, PRMT1, PRMT5, PRP4K, PRPF19, PRPF3, PRPF31, PRPF38B, PRPF39, PRPF6, PRPF8, PRPH, PRRC2A, PRRC2C, PSMA1, PSMA2, PSMA3, PSMA4, PSMA5, PSMA6, PSMA7, PSMB1,
PSMB2, PSMB3, PSMB4, PSMB5, PSMC1, PSMC2, PSMC3, PSMC4, PSMC5, PSMC6, PSMD1, PSMD11, PSMD12, PSMD13, PSMD2, PSMD3, PSMD4, PSMD9, PSME3, PSME4, PSPC1, PSPH, PSTPIP2, PTBP1, PTBP3,
PTCD1, PTCD3, PTGES2, PTGES3, PTK2B, PTMA, PTPN11, PTPN12, PTPN14, PTPN18, PTPN23, PTPRJ, PTRH2, PTS, PUF60, PUM1, PUM3, PURA, PUS1, PUS7, PWP1, PYCR1, PYCR2, PYGL, QARS,
QKI, QPCT, QPCTL, RAB10, RAB11FIP5, RAB15, RAB1A, RAB33B, RAB35, RAB39A, RAB3GAP2, RAB7A, RAC1, RAC2, RACK1, RAD17, RADIL, RAE1, RAF1, RALY, RALYL, RAMAC, RAN, RANBP1, RANBP2,
RANBP6, RANGAP1, RAP1B, RAP2B, RARS1, RASSF1, RASSF5, RAVER1, RBBP4, RBBP6, RBBP7, RBM10, RBM12, RBM12B, RBM14, RBM15, RBM15B, RBM19, RBM22, RBM27, RBM28, RBM3, RBM34, RBM39, RBM4,
RBM42, RBM4B, RBMX, RBMXL2, RC3H1, RC3H2, RCBTB1, RCC1, RCC2, RCN2, RDX, RECQL, RFC1, RFC2, RFC3, RFC4, RFC5, RIBC2, RING1, RNASEH1, RNF2, RNGTT, RNH1, RNMT, RNPS1,
RO60, RPA1, RPA2, RPA3, RPAP1, RPF2, RPL10, RPL10A, RPL10L, RPL11, RPL12, RPL13, RPL13A, RPL13AP3, RPL14, RPL15, RPL17, RPL18, RPL18A, RPL19, RPL21, RPL22, RPL23, RPL23A, RPL24,
RPL26, RPL26L1, RPL27, RPL27A, RPL28, RPL29, RPL3, RPL30, RPL31, RPL32, RPL34, RPL35, RPL35A, RPL36, RPL36A, RPL36AL, RPL37A, RPL38, RPL4, RPL5, RPL6, RPL7, RPL7A, RPL7L1, RPL8,
RPLP0, RPLP1, RPLP2, RPN1, RPN2, RPP30, RPP38, RPS10, RPS10P5, RPS11, RPS12, RPS13, RPS14, RPS15A, RPS16, RPS17, RPS18, RPS19, RPS2, RPS20, RPS21, RPS23, RPS24, RPS25, RPS26,
RPS27, RPS27L, RPS28, RPS29, RPS3, RPS3A, RPS4X, RPS4Y1, RPS4Y2, RPS5, RPS6, RPS6KA1, RPS6KA3, RPS6KA4, RPS6KA6, RPS7, RPS8, RPS9, RPSA, RPTN, RPUSD2, RRBP1, RRP1, RRP12, RRS1,
RSL1D1, RTCA, RTCB, RTL9, RTRAF, RUVBL1, RUVBL2, RXRB, S100A11, S100A16, S100A7, S100A8, S100A9, SAFB, SAFB2, SAG, SAMHD1, SAR1B, SARS1, SART1, SART3, SCAF4, SCAP, SCML2, SCRIB,
SCYL2, SDAD1, SDC3, SDCBP, SDHA, SDHB, SEC23A, SEC23B, SEC24A, SEC24B, SEC24C, SEC31A, SEC61A1, SEPTIN7, SERBP1, SERPINB13, SERPINB2, SERPINB3, SERPINB4, SERPINH1, SET, SETD2, SF1, SF3A1, SF3A2,
SF3A3, SF3B1, SF3B2, SF3B3, SF3B4, SF3B5, SFN, SFPQ, SGPL1, SH2D5, SH3PXD2A, SH3PXD2B, SHC1, SHMT1, SHMT2, SHOC2, SIK2, SIK3, SIRPA, SKP1, SLAIN2, SLC16A1, SLC1A5, SLC25A1, SLC25A10,
SLC25A11, SLC25A12, SLC25A13, SLC25A22, SLC25A3, SLC25A4, SLC25A5, SLC25A6, SLC2A1, SLIRP, SLIT2, SLK, SMARCA4, SMARCA5, SMARCAL1, SMARCB1, SMARCC1, SMARCC2, SMC1A, SMC2, SMC3, SMC4, SMCHD1, SMU1, SMURF2,
SMYD2, SND1, SNRNP200, SNRNP27, SNRNP70, SNRPA, SNRPA1, SNRPB, SNRPB2, SNRPC, SNRPD1, SNRPD2, SNRPD3, SNRPE, SNRPF, SNRPG, SNX18, SNX3, SOS1, SOS2, SPAG9, SPATS2L, SPIN1, SPIN3, SPINDOC,
SPR, SPTAN1, SPTBN1, SPTLC1, SQOR, SQSTM1, SREK1, SRI, SRM, SRP14, SRP9, SRPK1, SRPK2, SRPRA, SRPX, SRRM2, SRRT, SRSF1, SRSF10, SRSF11, SRSF2, SRSF3, SRSF4, SRSF5, SRSF6,
SRSF7, SRSF9, SSB, SSBP1, SSR4, SSRP1, STAMBP, STAT1, STAT5B, STAU1, STBD1, STIP1, STK10, STK3, STK38, STK4, STMN1, STOM, STOML2, STON2, STRAP, STRBP, SUB1, SUCLA2, SUCLG1,
SUPT16H, SUPT5H, SUPV3L1, SURF4, SYK, SYNCRIP, SYNE1, SYNJ1, TAB1, TAF15, TAGLN2, TANK, TARDBP, TARS1, TARS2, TBC1D15, TBC1D2B, TBK1, TBKBP1, TBL2, TCERG1, TCOF1, TCP1, TEC, TECR,
TEFM, TENM3, TEX10, TF, TFAM, TFB2M, TFG, TFPI, TGM1, TGM3, THOC6, THRAP3, THUMPD1, TIA1, TIAL1, TIMM50, TJP1, TJP2, TLN1, TMC1, TMED10, TMED2, TMED9, TMEM160, TMEM214,
TMOD3, TMPO, TNIK, TNK1, TNK2, TNPO1, TNRC6A, TNRC6B, TOMM34, TOP1, TOP2A, TOPAZ1, TOX4, TP53, TP53BP1, TP63, TP73, TPI1, TPR, TRA2A, TRA2B, TRAP1, TRIM21, TRIM25, TRIM28,
TRIM41, TRIM45, TRIM56, TRMT112, TRMT1L, TRMT2A, TRMT6, TRMT61A, TRMT61B, TRPV4, TRRAP, TRUB2, TSG101, TSLIG2, TSLIG3A, TSLIG3B, TSLIG3C, TSN, TSR1, TSR2, TTBK2, TTC27, TTC9C, TTLL12, TTN,
TTYH2, TUBA1A, TUBA1B, TUBA1C, TUBA3C, TUBA4A, TUBA8, TUBB, TUBB1, TUBB2A, TUBB3, TUBB4A, TUBB4B, TUBB6, TUBG1, TUBGCP2, TUBGCP3, TUBGCP4, TUFM, TUT4, TXN, TYMS, U2AF1, U2AF2, U2SURP,
UBA5, UBA52, UBAP2L, UBB, UBC, UBE2L3, UBE2M, UBE2NL, UBE2O, UBE3C, UBL5, UBR1, UBR2, UBR4, UBR5, UCK2, UHRF1, ULK2, ULK3, UNC80, UPF1, USP10, USP39, USP7, USP9X,
UTP18, VAMP8, VAPA, VARS1, VARS2, VASP, VAV3, VCAM1, VCL, VCP, VDAC1, VDAC2, VIM, VPS35, VSIG8, VTA1, VTN, WASL, WBP2, WDFY3, WDR11, WDR18, WDR26, WDR36, WDR44,
WDR45B, WDR48, WDR5, WDR6, WDR62, WDR77, WEE1, WIPF1, WIPF2, WIPF3, WWOX, XPA, XPNPEP3, XPO1, XPO5, XPOT, XRCC1, XRCC5, XRCC6, XRN1, XRN2, YAE1, YARS1, YARS2, YBEY,
YBX1, YBX3, YES1, YLPM1, YTHDC2, YTHDF1, YTHDF2, YTHDF3, YWHAB, YWHAE, YWHAG, YWHAH, YWHAQ, YWHAZ, ZC2HC1A, ZC3H15, ZC3H4, ZC3HAV1, ZC3HAV1L, ZCCHC3, ZCCHC8, ZFP91, ZFR, ZMYM4, ZNF121,
ZNF207, ZNF281, ZNF326, ZNF33A, ZNF33B, ZNF346, ZNF510, ZNF638, ZNF717, ZNF787, ZRANB2, ZYX

Set: IGF2BP1
insulin-like growth factor 2 mRNA binding protein 1. This gene encodes a member of the insulin-like growth factor 2 mRNA-binding protein family. The protein encoded by this gene contains four K homology domains and two RNA recognition motifs. It functions by binding to the mRNAs of certain genes, including insulin-like growth factor 2, beta-actin and beta-transducin repeat-containing protein, and regulating their translation. Two transcript variants encoding different isoforms have been found for this gene. [provided by RefSeq, May 2009] (NCBI Entrez Gene Database, 10642)
Link: http://www.ncbi.nlm.nih.gov/gene/10642
